# succinate dehydrogenase (quinone) activity

Organism: Sus scrofa
Source: Gene Ontology annotations
Aspect: molecular function
Evidence codes: IBA biological aspect of ancestor; IEA electronic annotation; ISS sequence or structural similarity

Catalysis of the reaction: a quinone + succinate = a quinol + fumarate.

Genes annotated directly (2):
- SDHA (succinate dehydrogenase complex flavoprotein subunit A): contributes to, ISS; IBA; IEA | enables, IEA
- SDHB (succinate dehydrogenase complex iron sulfur subunit B): enables, IEA; ISS

Identifier: GO:0008177
Parent terms: is a succinate dehydrogenase activity; is a oxidoreductase activity, acting on the CH-CH group of donors, quinone or related compound as acceptor
